WAY-629159
Homo sapiens, Probes & Drugs

Targets (5):
- ALDH1A1 (aldehyde dehydrogenase 1 family member A1): biochemical pActivity 4.45
- AMPC: biochemical pActivity 6.15
- POLB (DNA polymerase beta): biochemical pActivity 4.05
- TGR: biochemical pActivity 4.3
- TSHR (thyroid stimulating hormone receptor): biochemical pActivity 4.4
